# Renal Cell Carcinoma

Organism: Homo sapiens
Source: Enrichr library DisGeNET
Set type: genes associated with a disease
Resource: https://www.disgenet.org

Genes (1347):
DELEC1, MARCHF8, A2ML1, AADAC, AAGAB, ABCA13, ABCB1, ABCC1, ABCC2, ABCC3, ABCG2, ABR, ACAT2, ACCS, ACD, ACHE, ACKR3, ACSS1, ACSS2, ACTA2, ACVRL1, ACY1, ADAM10, ADAM17, ADAM28,
ADAM9, ADIPOQ, ADIPOR1, AGMAT, AGT, AGTR1, AHNAK, AHR, AHSA1, AIMP2, AKAP13, AKR1A1, AKR1E2, AKT1, AKT1S1, AKT3, ALAD, ALB, ALDH1A1, ALDH3B1, ALDH9A1, ALK, AMACR, AMBP, AMPD1,
ANG, ANGPT1, ANGPT2, ANGPT4, ANGPTL4, ANKRD2, ANXA1, ANXA2, ANXA4, ANXA5, AP1M2, AP5M1, APAF1, APC, APEH, APEX1, APH1A, APOBEC3B, APOE, APOL1, APRT, AQP1, AQP6, AR, ARC,
ARG1, ARHGAP24, ARID1A, ARMC9, ASB15, ASPSCR1, ASS1, ATIC, ATM, ATP1B1, ATP5MC2, AURKA, AURKB, AXIN2, AXL, B2M, B3GAT1, BAP1, BAX, BAZ1A, BBC3, BBS2, BCHE, BCL2, BCL2L1,
BCL2L11, BCL2L2, BCL2L2-PABPN1, BGLAP, BHD, BIRC2, BIRC3, BIRC5, BIRC7, BMI1, BMP2, BMP4, BMP6, BMPR2, BMX, BNC1, BNIP3, BRAF, BRCA1, BRK1, BRS3, BSG, BST2, BTG3, BUB1B,
C19orf48P, C3, C3CER1, CA12, CA2, CA4, CA9, CACYBP, CALB1, CAPG, CAPN1, CARD10, CARD11, CASP1, CASP2, CASP3, CASP8, CASR, CAV1, CAV2, CBLL2, CCDC8, CCL11, CCL2, CCL7,
CCN1, CCN2, CCN3, CCNA1, CCNA2, CCNB1, CCNC, CCND1, CCNG2, CCR2, CCR3, CD14, CD1D, CD209, CD24, CD274, CD276, CD28, CD34, CD36, CD38, CD3E, CD40, CD40LG, CD44,
CD68, CD70, CD74, CD80, CD82, CDC20, CDC42, CDC73, CDCP1, CDH1, CDH11, CDH13, CDH15, CDH16, CDH3, CDH6, CDH8, CDH9, CDK2, CDK2AP2, CDK4, CDK5R1, CDK8, CDKN1A, CDKN1B,
CDKN2A, CDKN2B, CDO1, CDR3, CEACAM1, CEBPB, CEBPD, CEMIP, CETN1, CFLAR, CGB3, CHAF1A, CHAF1B, CHEK1, CHMP1A, CHMP1B, CHPT1, CIB1, CIP2A, CISH, CKS1B, CLDN1, CLDN3, CLDN7, CLDN8,
CLN3, CLOCK, CLTC, CLU, CNN2, CNOT7, CNOT8, CNPY2, CNR2, COL11A2, COL14A1, COL15A1, COL18A1, COL3A1, COL4A3, COMT, COPS5, CORO6, CPQ, CRABP1, CRADD, CRISP2, CRK, CRP, CRYAB,
CRYZ, CSE1L, CSF1R, CSF2, CSMD3, CST3, CTLA4, CTNNB1, CTNNBL1, CTNND1, CTSB, CTSD, CTSK, CUL1, CUL2, CUL7, CUX1, CXCL10, CXCL11, CXCL12, CXCL16, CXCL8, CXCL9, CXCR2, CXCR3,
CXCR4, CXCR6, CXXC4, CYP1A1, CYP1B1, CYP24A1, CYP27B1, CYP2D6, CYP2R1, CYP3A5, DAAM2, DAB2IP, DACH1, DAG1, DANCR, DAPK1, DCC, DCN, DCTN4, DCTN5, DCTN6, DDT, DDX31, DDX53, DEF6,
DEFA1, DEFA1B, DEFB1, DERL3, DES, DGCR5, DHDDS, DIABLO, DICER1, DKK1, DKK2, DKK3, DKK4, DLC1, DLD, DLEC1, DLK1, DLL1, DMRT3, DNAJB1, DNAJB1P1, DNAJB8, DNHD1, DNMT1, DNMT3A,
DNMT3B, DPF3, DPP4, DUSP1, DUSP9, DYNLL1, E2F1, E2F3, EBAG9, ECE1, EDN1, EDN2, EDNRA, EDNRB, EEF2, EGF, EGFR, EGLN1, EGLN2, EGLN3, EGOT, EGR1, EIF4E, EIF4EBP1, ELAVL2,
ELOC, EN2, ENG, ENPEP, ENPP2, ENPP3, EOMES, EP300, EPAS1, EPCAM, EPHA2, EPHA3, EPHB2, EPO, EPOR, ERBB2, ERBB3, ERBB4, ERCC2, ERVK-20, ERVW-1, ESR1, ESR2, ESRP1, ETFA,
EZH2, EZR, F12, F2, F2R, F2RL1, F2RL2, FAAH2, FABP7, FADD, FAF1, FAM107A, FAM111B, FAM20C, FAS, FASLG, FAT1, FBLN1, FBN2, FBXW4, FCGR3A, FCGR3B, FECH, FGF2, FGF5,
FGFR2, FGFR3, FGFR4, FH, FHIT, FLCN, FLNB, FLT1, FLT3, FMN2, FN1, FOSL1, FOXM1, FOXO1, FPGT, FRZB, FSCN1, FZD5, FZD8, G6PC1, GAB2, GAD1, GAL, GAL3ST1, GALNT3,
GAPDH, GAS6, GATA3, GATA5, GATM, GBA3, GC, GCN1, GEMIN2, GEMIN4, GHRH, GHSR, GJB1, GLB1, GLIS3, GLO1, GNA13, GNAI1, GNAO1, GNAS, GNE, GNG4, GNL3, GOLGA4, GOLPH3,
GPC3, GPNMB, GPSM2, GPX3, GPX4, GRAP2, GRB2, GRB7, GRM1, GRP, GRPR, GSK3A, GSK3B, GSTK1, GSTM1, GSTM2, GSTM3, GSTP1, GSTT1, GTF2H1, GZMB, H2AX, H3P16, HAGH, HARS1,
HAUS8, HAVCR1, HAVCR2, HEPACAM, HEY1, HFE, HGF, HGFAC, HIC1, HIF1A, HIF1AN, HIF3A, HILPDA, HIVEP3, HK2, HLA-A, HLA-B, HLA-C, HLA-DOA, HLA-DRB1, HLA-G, HMGA1, HMGA2, HMGCR, HMMR,
HMOX1, HNF1A, HNF1B, HNF4A, HNP1, HNRNPK, HOTAIR, HOXA11, HOXB13, HOXC11, HP, HPGDS, HPN, HPSE, HRES1, HSD11B2, HSPA1A, HSPA1B, HSPA2, HSPA4, HSPA5, HSPA9, HSPB1, HSPB7, HSPBAP1,
HSPD1, HSPH1, HTC2, HTRA2, ICAM1, IDO1, IDO2, IFI27, IFN1@, IFNA1, IFNA13, IFNA17, IFNA2, IFNAR2, IFNB1, IFNG, IGF1, IGF1R, IGF2, IGF2BP1, IGF2BP3, IGFBP2, IGFBP3, IGFBP4, IGFBP5,
IGFBP6, IGFBP7, IGHV1-12, IL10, IL10RA, IL13, IL13RA2, IL15, IL18, IL1A, IL1B, IL2, IL24, IL2RA, IL4, IL4R, IL6, IL6R, IL7, ILK, INHA, INHBA, INSR, INSRR, INTS1,
IRF1, IRF8, IRF9, IRS2, ISG20, ITGA2B, ITGA5, ITGB1, ITK, ITPR1, ITPR2, JADE1, JAK2, JTB, JUN, JUP, KANK1, KANK2, KAT8, KCNIP4, KCNMA1, KDM4C, KDM5C, KDM5D, KDM6A,
KDM6B, KDR, KEAP1, KHDRBS1, KHK, KIF22, KIR2DL2, KIR2DL3, KIR2DS2, KISS1, KISS1R, KIT, KITLG, KL, KLF4, KLF8, KLHL1, KLHL35, KLK1, KLK10, KLK11, KLK3, KLK4, KLK5, KLK7,
KLKP1, KLLN, KLRC1, KMT2A, KRAS, KRT19, KRT20, KRT32, KRT7, KRT8, KYAT3, L1CAM, L2HGDH, LAMTOR2, LARP6, LASP1, LATS1, LBR, LCN2, LDHA, LDHB, LDHC, LDLR, LGALS3, LHX1,
LIAT1, LIF, LIG1, LILRB1, LINC01194, LMAN2L, LMLN, LMNA, LNPEP, LOC100507703, LOX, LOXL2, LPAR1, LRIG1, LRP1B, LRP2, LRPAP1, LRRK2, LSAMP, M6PR, MACF1, MAD1L1, MAD2L2, MAGEA6, MAGEA9,
MAGEA9B, MAGEB2, MAGED1, MAGED4, MAL2, MALAT1, MAML1, MANF, MAP2K1, MAP2K7, MAP3K8, MAPK1, MAPK14, MAPK3, MAPKAP1, MARCKSL1, MARK2, MAT2A, MB, MBD2, MCF2L, MCL1, MCM2, MCM6, MCRS1,
MDM2, MDM4, MED12, MEG3, MET, MFAP1, MGP, MIB1, MICA, MIP, MIR100, MIR106A, MIR106B, MIR107, MIR10A, MIR122, MIR1236, MIR124-3, MIR126, MIR1260B, MIR129-2, MIR1291, MIR134, MIR141, MIR143,
MIR145, MIR149, MIR150, MIR15A, MIR17, MIR17HG, MIR182, MIR183, MIR185, MIR191, MIR193A, MIR195, MIR200A, MIR200B, MIR200C, MIR203A, MIR205, MIR20A, MIR21, MIR210, MIR214, MIR215, MIR217, MIR221, MIR222,
MIR224, MIR23A, MIR23B, MIR24-2, MIR26B, MIR27A, MIR29A, MIR302C, MIR30A, MIR30B, MIR30C1, MIR30C2, MIR30D, MIR335, MIR337, MIR34A, MIR34B, MIR34C, MIR372, MIR373, MIR378A, MIR411, MIR429, MIR451A, MIR489,
MIR490, MIR495, MIR497, MIR499A, MIR590, MIR613, MIR646, MIR708, MIR766, MIR96, MIR99A, MIRLET7D, MIRLET7F2, MIRLET7I, MITF, MKI67, MLANA, MLH1, MLLT10, MLXIP, MME, MMP1, MMP13, MMP14, MMP16,
MMP2, MMP3, MMP7, MMP9, MOK, MRC1, MSGN1, MSH2, MSH3, MSH6, MSMB, MST1, MST1R, MT-CO2, MT-CYB, MT-ND3, MT1A, MT1E, MT1G, MT1H, MTHFR, MTNR1A, MTOR, MUC1, MUC16,
MUC4, MUL1, MVP, MXD1, MYC, MYL2, MYL9, MYLIP, MYO7B, NAT2, NAV3, NBN, NBR1, NCOA6, NDRG1, NDRG2, NDUFA13, NEDD9, NEK1, NELL1, NELL2, NEU1, NEU3, NEURL1, NF2,
NFE2L2, NFIA, NFIC, NFKB1, NFKB2, NHERF1, NHERF2, NLRP1, NLRP12, NLRP2, NME1, NME2, NOB1, NOL3, NONO, NOS1, NOS2, NOTCH3, NOX4, NPC2, NPM1, NPY, NQO1, NR0B2, NR1H2,
NR1I2, NR3C1, NR3C2, NR4A1, NRAS, NRP1, NRP2, NSG1, NTN1, NTRK1, NUB1, NUF2, NUP62, NXF1, OBP2A, OCA2, OCTN3, OGG1, OR4C13, OVOL1, PAG1, PAK1, PAK5, PARD3, PARP1,
PAX2, PAX8, PBRM1, PCDH17, PCDH8, PCNA, PCSK7, PDC, PDCD4, PDGFA, PDGFC, PDGFD, PDGFRB, PDHB, PDXDC1, PDZD2, PDZK1, PEA15, PEBP1, PECAM1, PER2, PFN1, PGC, PGK1, PGLYRP1,
PHGDH, PIAS2, PIDD1, PIK3CA, PIK3CB, PIK3CD, PIK3CG, PIK3R1, PIN1, PIP, PIWIL1, PKM, PLA2G15, PLA2R1, PLAU, PLAUR, PLCL1, PLD2, PLG, PLIN2, PLK1, PLOD2, PLXNB1, PML, PMS1,
PMS2, PNKD, PNO1, PODXL, POGLUT3, POLDIP2, POLR2A, POMC, POT1, POU3F2, PPARA, PPARG, PPARGC1A, PPBP, PPFIA4, PPM1D, PPP1R11, PPP3CA, PRAME, PRCC, PRKAA1, PRKAA2, PRKAB1, PRKCA, PRKCH,
PRKCZ, PRKN, PRKX, PRODH, PROM1, PROM2, PRPF31, PRRT2, PRSS55, PRSS8, PSEN1, PSMB6, PSMB8, PSMB9, PSMD9, PTBP1, PTCH1, PTEN, PTGER4, PTGS1, PTGS2, PTH, PTH1R, PTHLH, PTK2,
PTK2B, PTPN6, PTPRG, PTPRU, PVALB, PVT1, PWAR1, PXN, PYCARD, PYY, QPCT, RAB37, RAB5A, RAC1, RACK1, RAF1, RAG2, RALBP1, RALGAPB, RAN, RAP1GAP, RAP2B, RARB, RASGRF1, RASSF1,
RASSF5, RBM10, RBM14, RBM14-RBM4, RBM38, RBM45, RBMS3, RBMXL1, RBMY1A1, RBMY1D, RBP1, RBX1, RCC1, RCE1, RCN1, RCVRN, RECK, REG1A, RELA, REN, RETN, RGS5, RHEB, RHO, RICTOR,
RING1, RIOX2, RIT2, RNASE3, RNF139, RNF19A, RNPEP, ROBO1, ROBO3, ROBO4, ROR2, RPL14, RPP14, RPS6, RPS6KA6, RTL10, RUNX3, RXRA, RXRG, RYR1, S100A1, S100A10, S100A11, S100A4, S100A9,
S100B, SAGE1, SARDH, SART1, SATB1, SCAF11, SCARB1, SCNN1B, SCUBE3, SCYL1, SDF4, SDHA, SDHB, SDHC, SDHD, SDS, SEA, SEC14L2, SELE, SEMA6A, SEMG1, SERPINA5, SERPINE1, SESN2, SET,
SETD2, SF3B1, SF3B2, SF3B6, SFMBT1, SFPQ, SFRP1, SFRP2, SFRP4, SFRP5, SGSM3, SH3BP2, SHANK1, SIX2, SKA1, SKP2, SLC12A9, SLC16A3, SLC16A4, SLC22A3, SLC25A18, SLC25A3, SLC25A5, SLC2A1, SLC2A2,
SLC2A4, SLC34A2, SLC35G2, SLC39A11, SLC3A2, SLC49A4, SLC4A4, SLC52A2, SLC5A2, SLC5A3, SLC6A3, SLCO6A1, SLFN5, SLIT2, SLPI, SMAD2, SMAD4, SMAD5, SMARCA1, SMARCB1, SMG1, SMN1, SMN2, SMURF2, SMYD2,
SNAI1, SNAI2, SOAT1, SOCS1, SOCS3, SOD2, SOS1, SOSTDC1, SPAG4, SPAG9, SPARC, SPEN, SPHK1, SPINK1, SPINT1, SPINT2, SPOP, SPTBN4, SPZ1, SQSTM1, SRC, SRRM2, SRXN1, SSH2, SST,
ST14, ST3GAL2, ST3GAL4, STAG1, STAT1, STAT3, STAT6, STK11, STK3, STS, SUB1, SULF2, SULT1E1, SUSD2, SYCE1L, SYNE2, SYT6, SYVN1, TAGLN2, TAP1, TAP2, TAPBP, TAT, TBC1D8, TBC1D9,
TBPL1, TCEAL1, TCF4, TCF7L2, TCHP, TEC, TEK, TEP1, TERF1, TERF2, TERT, TET2, TET3, TFAP2A, TFAP2B, TFCP2L1, TFDP2, TFE3, TFEB, TFPI, TFRC, TGFA, TGFB1, TGFB2, TGFBR1,
TGFBR2, TGFBR3, TGM2, TGM5, THBS1, THRB, TIAM1, TICAM2, TIMP1, TIMP2, TIMP3, TIMP4, TIPARP, TLR1, TLR3, TLR9, TM7SF2, TMED7, TMED7-TICAM2, TMED9, TMEM127, TMEM176B, TMEM52B, TMPRSS13, TMSB4X,
TNC, TNF, TNFAIP8, TNFRSF10A, TNFRSF10B, TNFRSF11B, TNFRSF6B, TNFSF10, TNFSF11, TNFSF15, TNK2, TNS3, TP53, TP53INP1, TP73, TPD52, TPPP, TRAF1, TRAP, TRBV20OR9-2, TRIM9, TRPC4, TSACC, TSC1, TSC2,
TTBK2, TTR, TTYH2, TUBB, TWIST1, TWNK, TWSG1, TXNDC5, TXNIP, TYK2, TYMS, UBE2QL1, UBE3C, UBIAD1, UCA1, UCHL1, UNC5B, UNC5C, UNC5D, USO1, USP1, VAMP8, VBP1, VCAM1, VCAN,
VCL, VDR, VEGFA, VEGFB, VEGFC, VEGFD, VHL, VIM, VIP, VMO1, VPS51, VTCN1, VTN, VWF, WIF1, WLS, WNT10A, WNT11, WNT3A, WNT7A, WT1, WWOX, XAF1, XIAP, XK,
XPO1, XPR1, XRCC1, XRCC4, XRCC5, XRCC6, XRCC6P5, YBX1, YIPF3, YY1, ZBTB17, ZC3H12A, ZEB1, ZEB2, ZFP42, ZMPSTE24, ZNF419, ZNF536, ZNF765, ZNF804A, ZNRD2, ZSCAN18
